Streptozocin
Homo sapiens, Harmonizome dataset CTD Gene-Chemical Interactions

Link: http://ctdbase.org/detail.go?type=chem&acc=D013311
Set type: chemical
Association: gene-chemical associations by manual literature curation
Measurement: association by literature curation

Genes (328):
ABCB11, ABCB4, ABCC1, ABCC2, ABCC3, ABCC4, ABCC5, ABCC6, ABCG2, ACACA, ACADM, ACAT1, ACE, ACE2, ACHE, ACMSD, ACO2, ACTC1, ACTN4, ACY1, ADIPOQ, ADIPOR1, ADIPOR2, ADRA1A, ADRB1,
ADRB2, ADRB3, AGER, AGT, AGTR2, AGXT2, AIFM1, AK4, AKR1A1, AKR1B1, AKT1, ALAD, ALB, ALDH2, ALDOB, ANGPT1, ANGPT2, ANPEP, ANXA3, ANXA5, APEX1, APOA1, APP, AQP1, AQP9,
ATF4, ATP2A2, ATP5F1A, ATP5F1B, ATP5MF, ATP5PO, ATP6AP2, AXL, BAD, BAX, BCL2, BCL2L1, BDKRB1, BDKRB2, BHMT, BMP7, CALM3, CALR, CAMK2A, CASP12, CASP3, CASP6, CASP7, CASP8, CASP9,
CAT, CAV1, CAV3, CBR1, CCL2, CCN2, CD80, CD86, CDKN1A, CHAT, CHRM2, CISD1, CLU, COL6A1, COL6A2, COL6A3, CPT2, CRYZ, CXCL12, CYBB, CYC1, CYCS, CYP11B2, CYP1A2, CYP2E1,
CYP8B1, DAO, DBN1, DDIT3, DES, DIABLO, DLAT, DLD, DLST, DPP4, ECHS1, ELK1, ENO1, EPHX1, EPO, EPOR, ERN1, ETFA, ETFB, FBP2, FGF21, FLT1, FN1, FOXO3, FSHB,
G6PC1, G6PD, GAS6, GATM, GCK, GCLC, GGT1, GHRL, GLO1, GNMT, GOT2, GPT, GPX1, GPX3, GRIA4, GRIN1, GRM5, GSK3B, GSR, GSTA2, GSTA3, GSTA4, GYS2, HAO2, HBA1,
HK1, HMGCR, HMOX1, HMOX2, HSD17B10, HSPA5, HSPA9, HSPB1, HSPD1, HSPE1, HSPG2, HTR1A, HTR2A, ICAM1, IFNG, IGF1, IL10, IL1B, IL2, IL6, INS, INSR, IRS1, IRS2, ITGAL,
ITGAM, ITGB2, KDR, KEAP1, KLK1, KNG1, LCAT, LDHB, LEP, LHB, LPL, MAP3K5, MAPK1, MAPK14, MAPK3, MAPK8, MAPK9, MAPKAPK2, MAS1, MDH1, MDH2, MEP1A, MGMT, MME, MMP2,
MMP9, MMRN1, MPG, MPO, MTR, MYH6, MYH7, NCF1, NCF2, NDST1, NDUFA10, NDUFAB1, NDUFS2, NDUFS4, NDUFV2, NES, NFE2L2, NFKB1, NFKBIA, NGF, NNT, NOS1, NOS2, NOS3, NPHS1,
NPHS2, NPPA, NQO1, NTF3, OAT, OGA, OGDH, PAH, PARG, PARP1, PC, PCK1, PEMT, PFKP, PHB1, PKLR, PLAU, PLAUR, PLN, PPARA, PPARG, PPARGC1A, PPP1R12A, PPP2CA, PPP2CB,
PRDX4, PRKCA, PRKCB, PRKCD, PRKCE, PTGS1, PTGS2, PYGL, PYROXD2, RAC1, RAF1, RBP4, RELA, RHOA, ROCK1, RYR2, S100B, SDHA, SDHB, SERPINE1, SERPINH1, SFXN1, SGK1, SIM2, SIRT1,
SLC22A6, SLC25A1, SLC25A10, SLC25A19, SLC25A20, SLC25A3, SLC25A4, SLC25A5, SLC2A2, SLC2A4, SLC35B2, SLC3A1, SMAD2, SMAD3, SMAD4, SMAD6, SMAD7, SOCS3, SOD1, SOD2, SOD3, SORD, SPARC, SPHK1, SPP1,
SREBF1, SREBF2, STAT3, SYP, TAC1, TEK, TGFB1, TGFBR1, TGFBR2, THBS1, THBS2, TIMP1, TIMP2, TINAG, TNF, TP53, TRH, TRPV4, TTR, TXN, UCP3, UQCRC1, VCAM1, VDAC1, VDAC2,
VEGFA, VIM, XIAP
